Organism: Mus musculus
Source: miEAA, miRWalk GO mature

microRNAs (7):
mmu-miR-24-3p, mmu-miR-30e-5p, mmu-miR-340-5p, mmu-miR-34b-5p, mmu-miR-425-5p, mmu-miR-466h-5p, mmu-miR-541-5p

microRNA set: GO0006103 2 oxoglutarate metabolic process
